# CSNK1G2-AS1

Organism: Homo sapiens
Source: Enrichr library lncHUB lncRNA Co-Expression
Set type: genes whose expression correlates most with the named gene across public RNA-seq samples
Resource: https://amp.pharm.mssm.edu/lnchub/

Genes (100):
- OGT (O-linked N-acetylglucosamine (GlcNAc) transferase)
- ZNF808 (zinc finger protein 808)
- FMNL1 (formin like 1)
- TET2 (tet methylcytosine dioxygenase 2)
- TMEM71 (transmembrane protein 71)
- PLCB2 (phospholipase C beta 2)
- SPDYE8 (speedy/RINGO cell cycle regulator family member E8)
- SEC31B (SEC31 homolog B, COPII component)
- SPDYE16 (speedy/RINGO cell cycle regulator family member E16)
- FAM186B (family with sequence similarity 186 member B)
- ZMYM6 (zinc finger MYM-type containing 6)
- NKTR (natural killer cell triggering receptor)
- MYO1F (myosin IF)
- ADGRE2 (adhesion G protein-coupled receptor E2)
- PEAK3 (PEAK family member 3)
- HACD4 (3-hydroxyacyl-CoA dehydratase 4)
- C16orf54 (chromosome 16 open reading frame 54)
- PRAM1 (PML-RARA regulated adaptor molecule 1)
- PIK3CG (phosphatidylinositol-4,5-bisphosphate 3-kinase catalytic subunit gamma)
- SPN (sialophorin)
- RASGRP4 (RAS guanyl releasing protein 4)
- CCDC200 (coiled-coil domain containing 200)
- GAPT (GRB2 binding adaptor protein, transmembrane)
- LRRC37A (leucine rich repeat containing 37A)
- ZNF169 (zinc finger protein 169)
- RASGRP2 (RAS guanyl releasing protein 2)
- CD33 (CD33 molecule)
- BTBD18 (BTB domain containing 18)
- LRRC37A2 (leucine rich repeat containing 37 member A2)
- TNRC6B (trinucleotide repeat containing adaptor 6B)
- P2RX1 (purinergic receptor P2X 1)
- NFE2 (nuclear factor, erythroid 2)
- NPIPB5 (nuclear pore complex interacting protein family member B5)
- SIRPB2 (signal regulatory protein beta 2)
- ARRDC5 (arrestin domain containing 5)
- RSKR (ribosomal protein S6 kinase related)
- MPHOSPH9 (M-phase phosphoprotein 9)
- GAB3 (GRB2 associated binding protein 3)
- DOCK8 (dedicator of cytokinesis 8)
- SPDYE2B (speedy/RINGO cell cycle regulator family member E2B)
- MIS18BP1 (MIS18 binding protein 1)
- LINGO3 (leucine rich repeat and Ig domain containing 3)
- EVI2B (ecotropic viral integration site 2B)
- CNTRL (centriolin)
- NCKAP1L (NCK associated protein 1 like)
- APAF1 (apoptotic peptidase activating factor 1)
- DNAH1 (dynein axonemal heavy chain 1)
- MACROH2A1 (macroH2A.1 histone)
- TSPAN32 (tetraspanin 32)
- CCNL1 (cyclin L1)
- P2RY8 (P2Y receptor family member 8)
- RAB44 (RAB44, member RAS oncogene family)
- DNHD1 (dynein heavy chain domain 1)
- CLEC12A (C-type lectin domain family 12 member A)
- ZNF852 (zinc finger protein 852)
- INPP5D (inositol polyphosphate-5-phosphatase D)
- S100Z (S100 calcium binding protein Z)
- TSSK4 (testis specific serine kinase 4)
- NPIPB9 (nuclear pore complex interacting protein family member B9)
- ATP8B4 (ATPase phospholipid transporting 8B4 (putative))
- TEX52 (testis expressed 52)
- IRAK3 (interleukin 1 receptor associated kinase 3)
- SPDYE21 (speedy/RINGO cell cycle regulator family member E21)
- ARL17B (ARF like GTPase 17B)
- ATG16L2 (autophagy related 16 like 2)
- PARVG (parvin gamma)
- NPIPB6 (nuclear pore complex interacting protein family member B6)
- EBLN2 (endogenous Bornavirus like nucleoprotein 2)
- TMPPE (transmembrane protein with metallophosphoesterase domain)
- SPDYE5 (speedy/RINGO cell cycle regulator family member E5)
- WDFY2 (WD repeat and FYVE domain containing 2)
- KMT2D (lysine methyltransferase 2D)
- AGO4 (argonaute RISC component 4)
- AGO3 (argonaute RISC catalytic component 3)
- GCNT7 (glucosaminyl (N-acetyl) transferase family member 7)
- HSH2D (hematopoietic SH2 domain containing)
- RGS18 (regulator of G protein signaling 18)
- DOCK2 (dedicator of cytokinesis 2)
- NUTM2G (NUT family member 2G)
- NAIP (NLR family apoptosis inhibitory protein)
- USP15 (ubiquitin specific peptidase 15)
- SPDYE2 (speedy/RINGO cell cycle regulator family member E2)
- ITGA4 (integrin subunit alpha 4)
- CARD8 (caspase recruitment domain family member 8)
- CSF3R (colony stimulating factor 3 receptor)
- ZNF207 (zinc finger protein 207)
- ARL17A (ARF like GTPase 17A)
- NPIPB8 (nuclear pore complex interacting protein family member B8)
- ANKRD44 (ankyrin repeat domain 44)
- SPDYE1 (speedy/RINGO cell cycle regulator family member E1)
- TEC (tec protein tyrosine kinase)
- BIN2 (bridging integrator 2)
- DENND3 (DENN domain containing 3)
- SPDYE9 (speedy/RINGO cell cycle regulator family member E9)
- RGL4 (ral guanine nucleotide dissociation stimulator like 4)
- IL17RA (interleukin 17 receptor A)
- C11orf21 (chromosome 11 open reading frame 21)
- SPDYE6 (speedy/RINGO cell cycle regulator family member E6)
- IKZF1 (IKAROS family zinc finger 1)
- FLT3 (fms related receptor tyrosine kinase 3)
